congenital disorder of glycosylation Iaa
Xenopus tropicalis, Alliance of Genome Resources disease annotations

A congenital disorder of glycosylation I that is characterized by fibroblasts with reduced dolichol profiles and enhanced accumulation of free cholesterol and has material basis in homozygous mutation in the NUS1 gene on chromosome 6q22.

Identifier: DOID:0080553
Synonyms: CDG1AA; congenital disorder of glycosylation 1aa; congenital disorder of glycosylation type 1AA; congenital disorder of glycosylation type Iaa
Parent terms: is a congenital disorder of glycosylation type I; is a autosomal recessive disease
Evidence codes: IEA electronic annotation

Associated genes (1):
- nus1 (NUS1, dehydrodolichyl diphosphate synthase subunit): implicated via orthology, IEA based on NUS1 (Hsa)
